Organism: Homo sapiens
Source: Harmonizome dataset GO Biological Process Annotations 2015
Set type: biological process

Genes (33):
ACE, ACVR2B, ACVRL1, ADRA1B, AGT, AGTR2, ATG5, ATP7A, AXL, BAK1, BAX, BGN, BMPR2, CCR2, DBH, DLL4, EPAS1, FGF10, FGF8, FOXC1, FOXC2, HOXA3, IGF1, ITGA4, JAG1,
LIF, MEF2C, NOS3, RBPJ, SEMA3C, TBX1, TGFB2, TGM2

Gene set: blood vessel remodeling
The reorganization or renovation of existing blood vessels. (Gene Ontology, GO_0001974)
Link: http://amigo.geneontology.org/amigo/term/GO:0001974
